Testicular Hydrocele
Homo sapiens, Enrichr library DisGeNET

Set type: genes associated with a disease
Resource: https://www.disgenet.org

Genes (13):
- SOX18 (SRY-box transcription factor 18)
- AKT1 (AKT serine/threonine kinase 1)
- PIEZO1 (piezo type mechanosensitive ion channel component 1 (Er blood group))
- PEX11B (peroxisomal biogenesis factor 11 beta)
- PTEN (phosphatase and tensin homolog)
- PIGN (phosphatidylinositol glycan anchor biosynthesis class N)
- EZH2 (enhancer of zeste 2 polycomb repressive complex 2 subunit)
- EDN1 (endothelin 1)
- TNFRSF1B (TNF receptor superfamily member 1B)
- MECOM (MDS1 and EVI1 complex locus)
- FLT4 (fms related receptor tyrosine kinase 4)
- PIK3CA (phosphatidylinositol-4,5-bisphosphate 3-kinase catalytic subunit alpha)
- VEGFC (vascular endothelial growth factor C)
